GO0033261 regulation of s phase
Homo sapiens, miEAA, miRWalk GO mature

microRNAs (13):
- hsa-miR-877-3p
- hsa-miR-615-3p
- hsa-miR-183-5p
- hsa-miR-101-3p
- hsa-miR-1-3p
- hsa-miR-324-5p
- hsa-miR-26b-5p
- hsa-miR-320b
- hsa-miR-215-5p
- hsa-let-7a-5p
- hsa-miR-192-5p
- hsa-miR-146a-5p
- hsa-miR-484
